layer 1 of PaS
Mus musculus (genes given as human orthologs), Harmonizome dataset Allen Brain Atlas Adult Mouse Brain Tissue Gene Expression Profiles

Set type: tissue
Association: gene-tissue associations by differential expression of gene across tissues
Measurement: gene expression by in situ hybridization

High expression (474):
FDX1, TMEM255B, ARHGEF16, PAF1, KHDRBS2, IDH3A, SLC8B1, MTMR7, VEZF1, SLAMF6, RNF207, DPPA2, AKT3, OR5AR1, TMEM44, CHL1, EXOC3L1, GPCPD1, TCEAL6, EFTUD2, CCNG1, SCO1, MDP1, FCER2, POLE,
RARG, FOXD1, DSE, BMP4, RP9, BIK, HCAR1, DSC3, ARL6IP5, FN1, CYSRT1, GJB2, SLMAP, ABCB7, PTH2R, FBXL5, CEMIP, SFRP5, ZBTB16, PDE4A, EPHA5, FABP6, CLEC12A, CD300LF, TOP2B,
LHX4, PKDREJ, RNF111, MAD2L1BP, LHX2, RNASE12, SUPT5H, SH3BP2, ITGB3BP, KIF23, CASP4, DOK5, FIZ1, SLC15A1, MAP2K4, C1orf56, NT5C1B, GPRASP1, CACNB4, C7, SATB1, P4HB, DUOXA2, CCK, AHRR,
UBE2L6, SUN5, SBDS, MSR1, BRD9, CMKLR2, HSD17B6, SEPTIN6, RHCG, ST3GAL1, AEBP1, NEUROD6, NAA16, NTAN1, DTYMK, SLC31A2, THBD, HTRA3, TGIF2LX, CIP2A, EIF2AK4, GTF2F1, SLC35A1, IL1RAPL2, DDX42,
TLE3, CCNB3, GORASP1, ADGRA3, ARL8A, TAAR9, LINS1, TMEM45B, SLC6A12, DENND1C, KNL1, PCDHB12, CD7, ZSWIM3, FBLN1, TAFA2, RSL24D1, PITX3, RMDN1, ZC3HAV1, DCC, RSPO2, EFEMP1, TMEM236, NDEL1,
PLCXD3, PIK3R5, CCL4, BORCS7, RAG1, POLR2C, CA1, KANSL1, AP3B2, NFKBID, ESCO2, TMEM38A, EFCAB7, SLC16A12, CDC25C, CPED1, RGS18, CPE, BNIP3L, MYADM, SLC25A45, SIX5, MMP8, MOAP1, PARP14,
EGFR, LRRD1, SINHCAF, MYL6, VCPIP1, CBR3, ADCY8, TERF2IP, PIWIL4, TMEM221, VIP, SGCD, CACNA2D3, FCGRT, MYBL1, MYBPC3, ARMC12, IL1R2, RNF43, CSRNP2, CYBA, CDK14, POU5F1, APOA2, TCF4,
LRRC25, LGALS4, NCEH1, DNM1L, FGF7, CST6, CERCAM, PTPRE, CD44, SPATA19, RXFP1, TRAM1, E2F8, CNTF, SMPDL3B, KYNU, ARSB, COX4I2, B3GNT7, ADGRF2P, KNG1, FOXD3, TAOK1, HAUS7, SPINT1,
IGFBP6, PTH1R, GRM2, ZNF239, PLCH1, IL17B, CPB2, ANKK1, OR51S1, LOXL2, TENM4, STAB1, CPNE6, CDH12, NPY1R, PMS2, PHAF1, BTNL2, NECAB1, TMCO5A, RASSF7, PLA2G15, FEZ1, PPP4R3B, XRCC3,
TMC1, IGDCC3, MEGF8, UBXN2B, NEU1, ZG16, PI15, METRNL, EEF1A1, F3, DKK1, LAMC1, IL24, PPP1R14D, CPT1C, TIPE3, B2M, CDK2, AP1G1, HTR1A, HEATR5B, TMEM100, LRTM1, ICA1, PCTP,
PIGW, UMOD, ARHGEF19, SFXN3, OR11L1, LOC102723545, CUX2, PODNL1, KLHL12, LRRC39, CDC25B, STK38, SLC26A2, PRSS58, GLIS1, FAM241B, CDRT4, CCL2, H2BC18, SLC22A8, OXGR1, BMAL1, CD38, EIF3G, NR3C2,
RPH3AL, ERGIC1, DOCK2, ATP5PD, RBFOX2, ZBTB17, ROGDI, PJA2, CIITA, PUS10, WDR36, NAGPA, C9orf78, MRPL55, PLAT, MIOS, CREB5, KRTCAP3, SLC1A2, DIS3L2, NAA20, ARSI, GPR132, SVOPL, MYL2,
ALPK1, SYN1, HS6ST3, CCND3, CLPSL2, STRN4, ASAP1, H2AC25, ENAM, GALNT18, GPN2, TEKT3, SAMD7, CFAP119, C1QTNF2, NOAZFP, CYP2C8, SLC27A5, DBNDD2, FLRT3, ARHGEF7, FREM2, ID3, SERPING1, SYT14,
UBE2I, CTSF, NUDT16L1, ANPEP, FIMP1, TXNL4B, ITIH2, ZNF729, KLC3, GABRA5, MDH1, FGFR1OP2, ZNF473, GPC6, RNASE11, IER5, PCGF1, YPEL3, PLD4, SLC30A8, LDLRAP1, C12orf57, WFDC9, TMA16, SLC26A11,
LY6G6D, TAP2, PIAS2, KCTD19, KLF5, UBE2W, SATB2, RTF2, NLRP6, SPATC1, ARHGAP28, DIABLO, PSAP, UBA2, KCNK18, ERF, ADAM29, CSHL1, FXYD7, COL1A1, TRHDE, CCRL2, C15orf61, PCNX1, ANKRD17,
COMMD3-BMI1, B3GNT5, CARD11, PRSS22, GNPDA1, PRDX2, SNX18, ZPLD1, SLC36A2, RPGRIP1, BDH2, CYTL1, SBF1, EGFL6, CCNI, ATP10B, ANAPC16, DPCD, LYSMD2, TNFRSF19, CBLN3, NDUFA9, PSMD2, OMD, TDRD6,
SLC25A36, SF3B5, ATAD1, SOBP, AKR1C3, PCBD2, EFNB1, HAAO, DSG1, KHDRBS3, PTGIS, RBM15B, CIMIP6, DMRT2, TSPOAP1, ACOT8, DMAC2, SERPINB9, SEMA4C, PI4KA, LHPP, SPTBN4, TSPAN13, NT5C2, PSPH,
HECA, CALHM5, GNPNAT1, SLC27A1, SLC2A10, CYP8B1, SLC25A20, PRKAG3, LAMA3, ACTRT3, MRTO4, SCNN1B, TNFRSF1A, RIC8A, ZSCAN30, MAN1A1, ANKRD65, BCLAF3, SNRNP27, BAZ1B, EYA2, EPHA6, PTPRK, IFT38, AGPAT2,
TMEM185B, PDE6A, ARHGAP5, CLBA1, CDC37, ALPI, YTHDF3, P2RY6, AP1S3, REEP2, PABPN1L, SLC47A1, AGA, CSMD1, ZMIZ2, MDM4, MIXL1, VPS26A, RHBG, KRT39, PACS1, PKHD1L1, PSMD3, ZFP64

Low expression (653):
CYTH2, DRD5, FCAMR, NOXRED1, SLC10A7, RNF152, ABT1, GHRL, ADHFE1, BCL2L13, MEIOB, VPS4B, ALOX5, TSSK4, PHF6, LIN54, CLCA2, PLEKHM3, TPMT, DSCAM, LRRC27, CREBZF, MSH5, CFAP54, EVX1,
BCL2, KANK1, ENPP4, CLPTM1, MRPL19, FAM228A, ZNF3, DENND3, WNT3, E4F1, ANKFN1, NAV1, GLYAT, SLC25A34, IBSP, COL6A6, FARSA, YTHDC1, MAPK15, GTF3C6, LPCAT1, CCDC66, PCYOX1L, CDKL1, TAS2R16,
TGFBR2, PTBP2, DTD1, GPR75, RAD51B, ZNF217, HAPLN2, PEMT, SKP1, PAIP2, SRSF1, TEAD4, SNX29, MAGOHB, FAM81B, ZCRB1, B4GALNT2, SYNE4, ZNF503, RASSF6, SLC22A24, TBX2, NRIP2, LTO1, FRS3,
MTAP, PGK1, UFSP1, MMP15, HAND1, SOX5, GABRR1, NSUN4, SMIM20, TMEM169, TMC4, TBC1D10C, PHLPP2, TEX46, FMNL3, HUWE1, PM20D2, BATF, SNX8, PRRC2C, PLIN3, ATRAID, MMP1, FOLR2, FGGY,
ATP6AP1, UBE2O, CHST7, TGFBR1, MXD3, DCUN1D4, FCN1, RPP30, ATR, ACACB, ZFP30, SOX11, KLHL29, SLC25A25, SLITRK5, RHOC, PROM1, PTRHD1, ZFP82, MMP7, NANOS1, SRR, OLIG3, LANCL3, PGRMC2,
CD300C, EIF4EBP3, FANCI, ZBTB21, POLG2, ORAI1, SLC35D2, TMF1, CACNG4, CHIC2, TBX20, SNRNP48, MUSK, BIRC3, SAR1B, GPX2, MRPL41, POPDC3, NTN3, UPK3B, AKAP7, PADI4, ACTL6A, IL36A, ACMSD,
MMEL1, NEK9, PBDC1, ADAMTS1, DRAXIN, ART3, MAPK12, TXNDC8, NANOS3, SLC5A12, CNIH2, PRKCH, MAPT, ERP27, OR7C1, HMGXB4, TAFA4, EFHC2, CLDN12, PRDM4, SP8, DRC7, SHANK2, ISCU, UTS2,
NALF1, RBM5, CDC50B, PYROXD2, PRKAR2A, VWDE, SRPK1, TRIP11, LSM3, SMAD2, CD300LG, ITGAM, OSTC, BMX, AVIL, PYY, PEX6, EOMES, OSBPL5, HPSE2, NPC1L1, CNR2, GEN1, POLM, CCDC191,
LOC101929469, SPG7, PDCL3, CLCA4, VAC14, SIT1, TMEM67, FAM193A, TGDS, KCNJ14, FPGS, SPPL2C, HSBP1, PIKFYVE, NENF, PPFIBP1, KLHDC8B, PPFIA1, TBK1, CHMP1B, HEXIM2, FANCM, DYNC1H1, WDPCP, RBPJ,
DYDC2, GTF2IRD1, AANAT, PPP1R3F, ZFP1, SIK3, TNKS, CCDC116, RNMT, TRPM1, RUFY2, DGUOK, PPM1N, SLIRP, MARS2, ZBTB41, SLC35F2, SH2B2, MRFAP1, DCLRE1B, RAD17, PNN, ZDHHC22, MOSMO, SORL1,
PLG, SLC18A2, SHLD1, HFM1, SLC30A9, HMX1, BRS3, RRM2B, RANBP17, FASTKD2, TFE3, ODAD2, C1orf174, CHEK2, TIMCC, NKAIN4, CHSY1, ASB7, ZC2HC1A, RNF128, TLL2, SAT2, LRRC30, TRIM39, SYTL5,
ACVR2B, FAM185A, ZNF408, COX19, CLCF1, KATNBL1, CPSF2, ZNF276, SPDYA, PICK1, TBC1D22A, ANO10, CDX4, ZNF202, SNAPC2, KLHL1, LIPT1, BICRA, STK32A, ZHX1, FMO2, MLANA, DIAPH1, CFAP161, LRRC8C,
NRG2, CEP89, SPN, GABPB1, TRIM26, CST8, RASSF4, RALA, LAPTM5, ZSCAN12, FAM151B, BPIFB1, SEMA5B, PSTPIP1, CDKL4, ATP5PB, NFATC2, ZNF444, PBX1, FCRL5, DNMT3A, GIMAP8, TMOD1, VEPH1, SMURF2,
NMRAL1, MRPS2, LSS, ATOX1, ZNF208, UPK1B, SNUPN, CAPN5, TIMM23, PITHD1, SGPP1, FUBP3, GNAZ, DNAH14, RBBP6, BANK1, GEM, TMEM87B, OCRL, THUMPD2, PDPN, PDHB, UBTF, ADRA2A, UXT,
SMIM23, TCEANC2, POLD4, RIIAD1, SIM2, POLDIP3, HMMR, TYW3, RPL8, NFYC, ZNF407, SARS1, WDFY4, AGPAT4, RIOX1, PRAF2, PAQR5, ATP11C, WDR35, BFSP1, TOP1MT, ZNF205, KRT80, PIK3CG, MINDY1,
LAMTOR4, INTS2, UQCRC2, GIP, MAP4K5, PLCD4, PTK6, VCPKMT, FCHSD1, AMOTL1, MYCL, BMPR1B, PSMG2, ZBTB14, CFAP300, NOTCH4, DDX52, SPAG7, CLCN1, RPL4, CFAP69, RPL13A, DNAJB7, CUL4A, SPEM1,
C9orf72, NHERF2, INCENP, C16orf54, TMEM102, WIPI2, GPATCH11, SMYD3, AKR1E2, PLEKHG4, ACRV1, DOK2, DNASE1L2, SOX10, DBH, HGS, PCSK4, RPL13, CLEC10A, RTRAF, ALMS1, EFCC1, RSAD1, MAPK1IP1L, CHAF1A,
KRT5, CDADC1, SRD5A3, CCDC187, RECQL5, ZSWIM5, PAX4, BRICD5, TSPAN32, SRPK3, SMPD1, PIGY, PHKG2, TPGS2, ZMYM3, DRC2, SYF2, RGS9BP, EIF4G1, FHAD1, PUF60, ARL10, LRIF1, ARRDC5, HAUS6,
NSRP1, CDV3, QTGAL, CCL11, OR4K1, STOML2, TSHB, EME1, SPAG6, NTAQ1, CASR, LETM2, NT5C, DNAJC18, H1-3, RASGRP3, CRYBA2, ZBTB48, MVK, HIBCH, SOS1, ZNF462, THADA, LSM14B, KCTD10,
REM2, SLC13A1, OPRK1, DERL3, PRIMPOL, MTOR, NDUFAF1, PHB1, CLOCK, TMEM250, ATRX, PARN, OXSR1, NEIL1, TTLL9, TCF15, TRNT1, RNASEH2A, SYT15, SIGIRR, TBC1D31, TSPAN7, DNAJC25, CDH4, BUB3,
POU4F1, ESPL1, ERI2, NFATC3, UBFD1, STAG2, PRPF18, LY75, CTDP1, DNAI7, SLC1A4, PNMA8B, RIC8B, ADGRF5, AGO2, AKAP13, SRP72, APOBR, NLRP9, ERICH1, TPD52L3, TM2D2, ATXN7L2, TUBGCP3, TPRG1L,
CNTLN, QNG1, FBXO24, ATG9B, TINF2, ZNF385A, PIERCE1, FXR1, UFD1, SURF4, SPOP, MTERF3, CHPF, PRC1, SLITRK6, PRKCSH, RNF103, KIZ, SPTSSA, SLC5A8, KLF1, NOP9, RADX, PRDX5, APOO,
ARHGAP23, ASPM, PDZD7, DHRS13, GNL3L, PPT2, PALB2, UBR3, HYPK, CAT, RDH16, CCNL1, ABHD4, CEP152, F5, SUPV3L1, MKNK1, ADAMTS5, SEPTIN4, STXBP3, PHLPP1, ZNF14, GARIN2, TPP2, SENP5,
C14orf119, TCF3, NGRN, ZFAT, TIFA, IRAK3, SLC71A1, RSPH4A, CFAP251, BCL2L1, MAPKBP1, FAM216A, NDUFAF7, LPCAT2, TOP3A, AKAP8, OC90, SLC44A2, GPR107, FOXD4, GPAT3, TBC1D23, BPNT2, SEMA4D, NOL4L,
NAT1, PCBP3, CDR2, LMO1, CDCA8, YTHDC2, KIFC3, ACTR1A, SUPT3H, DDX20, PTGER1, GREM2, ZNF354B, STX7, OR10Q1, ADAMTS3, NODAL, IL20RA, TJP1, RORC, NOL7, NAA80, FSTL5, TAF15, UPF3A,
CYP51A1, NOC3L, TLR8, PIK3R4, VWA8, RPSA, TSPAN11, PFDN5, FARSB, KLHL14, NFKB2, DTWD2, KLK6, MPC1, RAB22A, IL15RA, CHORDC1, TRMT1L, KLC1, ATP2A2, SYNPO2L, LMCD1, VCP, TASP1, RAD50,
AOC2, MESD, WDCP
